TFEB
Homo sapiens, miEAA, miRTarBase mature

microRNAs (3):
hsa-miR-124-3p hsa-miR-26b-5p hsa-miR-29a-3p
